tryptophanyl-tRNA aminoacylation
Drosophila melanogaster, Gene Ontology annotations

The process of coupling tryptophan to tryptophanyl-tRNA, catalyzed by tryptophanyl-tRNA synthetase. The tryptophanyl-tRNA synthetase is a class-I synthetase. The activated amino acid is transferred to the 2'-OH group of a tryptophan-accetping tRNA. The 2'-O-aminoacyl-tRNA will ultimately migrate to the 3' position via transesterification.

Identifier: GO:0006436
Parent terms: is a tRNA aminoacylation for protein translation
Child terms with annotated genes: mitochondrial tryptophanyl-tRNA aminoacylation (1)
Aspect: biological process
Evidence codes: IBA biological aspect of ancestor; IDA direct assay; IEA electronic annotation; TAS traceable author statement

Genes annotated directly (2):
- TrpRS-m (Tryptophanyl-tRNA synthetase, mitochondrial): involved in, TAS PMID:26761199; IEA
- TrpRS (Tryptophanyl-tRNA synthetase): involved in, IDA PMID:10233165; TAS PMID:26761199; IEA; IBA
